# GO0050684 regulation of mrna processing

Organism: Homo sapiens
Source: miEAA, miRWalk GO mature

microRNAs (8):
- hsa-miR-877-3p
- hsa-miR-16-5p
- hsa-miR-99a-5p
- hsa-miR-652-3p
- hsa-miR-186-5p
- hsa-miR-92a-3p
- hsa-miR-93-5p
- hsa-miR-423-3p
